GO term: synapse
Species: Sus scrofa
Database: Gene Ontology annotations
Description: The junction between an axon of one neuron and a dendrite of another neuron, a muscle fiber or a glial cell. As the axon approaches the synapse it enlarges into a specialized structure, the presynaptic terminal bouton, which contains mitochondria and synaptic vesicles. At the tip of the terminal bouton is the presynaptic membrane; facing it, and separated from it by a minute cleft (the synaptic cleft) is a specialized area of membrane on the receiving cell, known as the postsynaptic membrane. In response to the arrival of nerve impulses, the presynaptic terminal bouton secretes molecules of neurotransmitters into the synaptic cleft. These diffuse across the cleft and transmit the signal to the postsynaptic membrane.
Identifier: GO:0045202
Synonyms: synaptic junction
Parent terms: is a cell junction
Child terms with annotated genes: neuromuscular junction (50); excitatory synapse (30); inhibitory synapse (5); synaptic membrane (291); ribbon synapse (10); Schaffer collateral - CA1 synapse (61); glycinergic synapse (5); dopaminergic synapse (6); presynapse (390); postsynapse (469); glutamatergic synapse (312); cholinergic synapse (8); GABA-ergic synapse (65); neuron to neuron synapse (230); serotonergic synapse (1); cerebellar Golgi cell to granule cell synapse (1)
Aspect: cellular component
Further genes annotated only to more specific terms: 670
Evidence codes: IBA biological aspect of ancestor; IEA electronic annotation; ISS sequence or structural similarity

Genes annotated directly (3):
- CBLN2 (cerebellin 2 precursor): is active in, IBA; IEA | located in, IEA
- MYO7A (myosin VIIA): located in, IEA; ISS
- SNCA (synuclein alpha): located in, IEA; ISS

Genes annotated directly: located in, IEA (205):
A0A286ZPC5, A0A287BC42, A0A287BRA2, A0A5G2R6Q7, A0A8W4FLU3, ACHE, ADORA2A, ANXA9, APP, ARR3, BAALC, BSN, C1QC, C22orf39, CACNA1E, CACNB4, CADM1, CADM2, CADPS, CADPS2, CALB2, CAMK2A, CAMK2N1, CAMK2N2, CAPN5,
CBLN1, CBLN3, CD2AP, CDH2, CEP89, CHAT, CHN2, CHRNB1, CNR2, CPLX3, CPLX4, CRH, CRHBP, CRKL, CTBP2, CTNNB1, DARS1, DENND1A, DGKI, DGKQ, DLGAP3, DLGAP4, DNMBP, DRD3, DSCAM,
DSCAML1, DVL1, EMB, ENAH, EPS8, FARP1, FMR1, GABRB2, GAD1, GAD2, GAP43, GLRA1, GNA11, GOPC, GRID2, GRID2IP, GRIK2, GRIN2A, GRIN2D, GRIN3A, GRM2, GSG1L, HIP1, HRH2, HTR1B,
HTR1D, HTR1E, HTR1F, HTR2B, HTR2C, HTR4, HTR6, HTR7, HTT, IGSF9, IL1RAPL2, ITGA3, ITGA5, ITGB3, ITSN1, KCNAB2, KCNB1, KIF1A, KIF1B, LAMB2, LGI1, LIN7C, LOC100154782, LOC110256054, LRFN2,
LRRK2, LY6H, LYNX1, LYPD1, LYPD2, MACO1, MAGI2, MAPK8IP1, MGLL, MUSK, MYO5B, MYO9A, MYRIP, NETO1, NETO2, NLGN1, NMNAT2, NPR2, NR3C1, OLFM1, OLFM2, OLFM3, OPHN1, OPRM1, P2RX7,
PATJ, PDLIM4, PDZRN3, PHACTR1, PI4K2A, PICK1, PLAA, PMCH, PPP1R21, PPP1R9A, PPP1R9B, PRKCG, PRSS12, PSCA, PSEN1, PTPRC, PTPRF, PVALB, RASGRP2, RGS10, RIC3, RIMBP2, RIMS1, RIMS2, RIMS3,
RIMS4, RPS6KB1, RTN4, SAMD4A, SCAMP1, SEMA4B, SH3KBP1, SHARPIN, SHISA9, SLC17A6, SLC17A7, SLC17A8, SLC1A3, SLC30A3, SLC4A10, SLC6A5, SLC8A1, SLC8A2, SLC8A3, SLC9A5, SLC9A6, SLITRK1, SNAP23, SNAP25, SNAP47,
SNAPIN, SORCS2, SPHK1, SPTB, SRPX2, STON2, STX1A, STX4, SYN2, SYN3, SYNGR3, SYP, SYT10, SYT3, TANC1, TRAPPC4, TSC2, TSC22D4, UNC13A, UNC13B, UTRN, VAMP1, VAMP2, VAMP3, VGF,
VPS54, VWC2, VWC2L, WASF1, WHRN

Genes annotated directly: is active in, IEA (104):
- ABLIM3 (actin binding LIM protein family member 3)
- ACTBL2 (actin beta like 2)
- ACTC1 (actin alpha cardiac muscle 1)
- ADORA2B (adenosine A2b receptor)
- AKR1A1 (aldo-keto reductase family 1 member A1)
- AP1G2 (adaptor related protein complex 1 subunit gamma 2)
- AP2B1 (adaptor related protein complex 2 subunit beta 1)
- AP2S1 (adaptor related protein complex 2 subunit sigma 1)
- ARPC1A (actin related protein 2/3 complex subunit 1A)
- BRINP1 (BMP/retinoic acid inducible neural specific 1)
- CA10 (carbonic anhydrase 10)
- CAPRIN1 (cell cycle associated protein 1)
- CDH10 (cadherin 10)
- CDH11 (cadherin 11)
- CDH6 (cadherin 6)
- CHRNA2 (cholinergic receptor nicotinic alpha 2 subunit)
- CHRNA3 (cholinergic receptor nicotinic alpha 3 subunit)
- CHRNB2 (cholinergic receptor nicotinic beta 2 subunit)
- CLU (clusterin)
- CNNM2 (cyclin and CBS domain divalent metal cation transport mediator 2)
- CNTN1 (contactin 1)
- CORO1A (coronin 1A)
- DMTN (dematin actin binding protein)
- DPYSL5 (dihydropyrimidinase like 5)
- DVL3 (dishevelled segment polarity protein 3)
- EEF2 (eukaryotic translation elongation factor 2)
- EIF2S1 (eukaryotic translation initiation factor 2 subunit alpha)
- EIF2S2 (eukaryotic translation initiation factor 2 subunit beta)
- EIF2S3B
- EIF3D (eukaryotic translation initiation factor 3 subunit D)
- EIF3F (eukaryotic translation initiation factor 3 subunit F)
- EIF5 (eukaryotic translation initiation factor 5)
- EIF5B (eukaryotic translation initiation factor 5B)
- ELFN2 (extracellular leucine rich repeat and fibronectin type III domain containing 2)
- FAM171B (family with sequence similarity 171 member B)
- FGA (fibrinogen alpha chain)
- GNB2 (G protein subunit beta 2)
- GNB4 (G protein subunit beta 4)
- GNG13 (G protein subunit gamma 13)
- GNG4 (G protein subunit gamma 4)
- GPR37 (G protein-coupled receptor 37)
- GRID1 (glutamate ionotropic receptor delta type subunit 1)
- HNRNPA1 (heterogeneous nuclear ribonucleoprotein A1)
- HNRNPL (heterogeneous nuclear ribonucleoprotein L)
- HNRNPUL1 (heterogeneous nuclear ribonucleoprotein U like 1)
- HNRNPUL2 (heterogeneous nuclear ribonucleoprotein U like 2)
- IL1RAP (interleukin 1 receptor accessory protein)
- ITPR1 (inositol 1,4,5-trisphosphate receptor type 1)
- LRIT1 (leucine rich repeat, Ig-like and transmembrane domains 1)
- LRP4 (LDL receptor related protein 4)
- ME3 (malic enzyme 3)
- NPTX2 (neuronal pentraxin 2)
- NRXN3 (neurexin 3)
- NUFIP1 (nuclear FMR1 interacting protein 1)
- NWD2 (NACHT and WD repeat domain containing 2)
- NXPH4 (neurexophilin 4)
- OGT (O-linked N-acetylglucosamine (GlcNAc) transferase)
- PDE10A (phosphodiesterase 10A)
- PGRMC2 (progesterone receptor membrane component 2)
- PLXNA1 (plexin A1)
- PPFIA4 (PTPRF interacting protein alpha 4)
- PPM1H (protein phosphatase, Mg2+/Mn2+ dependent 1H)
- PPP2CA (protein phosphatase 2 catalytic subunit alpha)
- PRKAR1A (protein kinase cAMP-dependent type I regulatory subunit alpha)
- PRKAR1B (protein kinase cAMP-dependent type I regulatory subunit beta)
- QKI (QKI, KH domain containing RNA binding)
- RELB (RELB proto-oncogene, NF-kB subunit)
- RPL13A (ribosomal protein L13a)
- RPL22 (ribosomal protein L22)
- RPL23 (ribosomal protein L23)
- RPL23A (ribosomal protein L23a)
- RPL27 (ribosomal protein L27)
- RPL28 (ribosomal protein L28)
- RPL32 (ribosomal protein L32)
- RPL36 (ribosomal protein L36)
- RPL37 (ribosomal protein L37)
- RPL38 (ribosomal protein L38)
- RPL6 (ribosomal protein L6)
- RPLP0 (ribosomal protein lateral stalk subunit P0)
- RPS10 (ribosomal protein S10)
- RPS11 (ribosomal protein S11)
- RPS14 (ribosomal protein S14)
- RPS15A (ribosomal protein S15a)
- RPS17 (ribosomal protein S17)
- RPS18 (ribosomal protein S18)
- RPS21 (ribosomal protein S21)
- RPS27A (ribosomal protein S27a)
- RPS28 (ribosomal protein S28)
- RPS3A (ribosomal protein S3A)
- RPS4X (ribosomal protein S4 X-linked)
- RPS6KA4 (ribosomal protein S6 kinase A4)
- SLC18A1 (solute carrier family 18 member A1)
- SLC2A1 (solute carrier family 2 member 1)
- SLC6A11 (solute carrier family 6 member 11)
- SLC6A7 (solute carrier family 6 member 7)
- SNX14 (sorting nexin 14)
- TAGLN3 (transgelin 3)
- TDRD1 (tudor domain containing 1)
- TDRD5 (tudor domain containing 5)
- TPD52 (tumor protein D52)
- VCP (valosin containing protein)
- WASF2 (WASP family member 2)
- WNT3A (Wnt family member 3A)
- YBX1 (Y-box binding protein 1)

Genes annotated directly: is active in, IBA (62):
A0A8W4FCZ3, ACAN, ACTB, ACTE1, ACTL8, AGRN, BCAN, BEGAIN, C1QL1, C1QL2, C1QL3, C1QL4, CDHR5, CELSR1, CELSR2, CHRM1, CHRM2, CHRM3, CHRM4, CHRM5, CNIH3, CNTN4, CNTNAP1, CNTNAP4, CNTNAP5,
CPEB2, CPEB3, CPEB4, CYFIP2, DMD, DNM1, DOC2A, DOC2B, DOC2G, EGFLAM, ELMOD1, GIT1, GIT2, GPC2, HAPLN2, HAPLN3, HAPLN4, HRH3, LAMA3, LAMA4, LIN7A, LIN7B, LOC100155738, MAP1A, MAP1B,
MX1, MX2, NCAN, PLCXD3, RPH3A, SNTB2, SORBS2, SYAP1, SYT4, TIAM1, TIAM2, TMIGD3

Genes annotated directly: is active in, IBA | located in, IEA (22):
DNM2 SDK1 PTPRN2 ITGB1 NLGN3 PTPRN CBLN4 DTNB DTNA PTCHD1 KCNA1 C1QA CAMKV ZMYND19 FAM3D FBXO45 DNM3 SPG11 SLC6A4 MAP1S ADORA1 SNTB1

Genes annotated directly: is active in, IEA | located in, IEA (4):
ARPC2, GABRB3, MPDZ, SLC1A1

Genes annotated directly: is active in, IBA; IEA (4):
- GPC1 (glypican 1)
- GPC4 (glypican 4)
- GPC6 (glypican 6)
- HAPLN1 (hyaluronan and proteoglycan link protein 1)

Genes annotated directly: located in, ISS; IEA (4):
ATP2B1, DAG1, HCRT, SARM1
